Set: Extra-Osseous Ewing'S Sarcoma
Species: Homo sapiens
Database: Harmonizome dataset DisGeNET Gene-Disease Associations
Link: https://www.disgenet.org/browser/0/1/0/C0279980
Set type: disease
Association: gene-disease associations curated from genetic association studies
Measurement: genetic association by data aggregation from genome-wide association and other genetic association studies

Genes (9):
AGXT CD99 DUX4 ERG ETV4 EWSR1 FLI1 LCT SMARCA5
